5'-deoxyribose-5-phosphate lyase activity
Xenopus laevis, Gene Ontology annotations

Catalysis of the reaction: a 5'-end 2'-deoxyribose-2'-deoxyribonucleotide-DNA = (2E,4S)-4-hydroxypenten-2-al-5-phosphate + a 5'-end 5'-phospho-2'-deoxyribonucleoside-DNA + H+.

Identifier: GO:0051575
Synonyms: 5'-deoxyribose phosphate activity
Parent terms: is a carbon-oxygen lyase activity; is a catalytic activity, acting on DNA
Aspect: molecular function
Evidence codes: IEA electronic annotation

Genes annotated directly (1):
- polb.S (polymerase (DNA directed), beta S homeolog): enables, IEA
